Organism: Danio rerio
Source: Alliance of Genome Resources disease annotations
Evidence codes: IEA electronic annotation

Associated genes (2):
- ttn.1 (titin, tandem duplicate 1): implicated via orthology, IEA based on TTN (Hsa), Ttn (Mmu)
- ttn.2 (titin, tandem duplicate 2): implicated via orthology, IEA based on TTN (Hsa), Ttn (Mmu)

Disease: tibial muscular dystrophy
A distal myopathy that is characterized by autosomal dominant inheritance of late-onset muscular dystrophy beginning in the anterior compartment of the legs that has material basis in heterozygous mutation in the gene encoding the giant skeletal muscle protein titin (TTN) on chromosome 2q31.
Identifier: DOID:0111078
Synonyms: distal titinopathy; Finnish Markesbery muscular dystrophy; Finnish tibial muscular dystrophy; tardive tibial muscular dystrophy; tibial muscular dystrophies; TMD
Parent terms: is a autosomal dominant disease; is a distal myopathy
